Organism: Xenopus tropicalis
Source: Gene Ontology annotations
Aspect: molecular function
Evidence codes: IBA biological aspect of ancestor

Genes annotated directly (2):
- msra (methionine sulfoxide reductase A, gene 1): enables, IBA
- msra.2 (methionine sulfoxide reductase A, gene 2): enables, IBA

GO term: L-methionine (S)-S-oxide reductase activity
Catalysis of the reaction: [thioredoxin]-disulfide + L-methionine + H2O = L-methionine (S)-S-oxide + [thioredoxin]-dithiol.
Identifier: GO:0033744
Synonyms: methionine-S-oxide reductase activity
Parent terms: is a oxidoreductase activity, acting on a sulfur group of donors, disulfide as acceptor
